Set: zinc ion transmembrane transporter activity (GO:0005385)
Species: Caenorhabditis elegans
Database: WormEnrichr library GO Molecular Function 2018
Set type: genes annotated to a Gene Ontology molecular function

Genes (16):
cdf-1, cdf-2, ttm-1, zipt-1, zipt-11, zipt-13, zipt-15, zipt-16, zipt-17, zipt-2.1, zipt-2.2, zipt-2.3, zipt-2.4, zipt-3, zipt-7.1, zipt-7.2
